Organism: Homo sapiens
Source: miEAA, NPInter mature

microRNAs (60):
hsa-miR-548x-3p hsa-miR-26b-3p hsa-miR-562 hsa-miR-1827 hsa-miR-759 hsa-miR-654-3p hsa-miR-146b-3p hsa-miR-301b-3p hsa-miR-888-3p hsa-miR-508-3p hsa-miR-146a-3p hsa-miR-4311 hsa-miR-183-3p hsa-miR-17-3p hsa-miR-651-5p hsa-miR-4284 hsa-miR-511-5p hsa-miR-373-3p hsa-miR-616-3p hsa-miR-3130-3p hsa-miR-10b-3p hsa-miR-574-3p hsa-miR-15b-5p hsa-miR-371a-3p hsa-miR-624-3p
hsa-miR-548d-3p hsa-miR-23b-3p hsa-miR-1324 hsa-miR-1226-3p hsa-miR-136-3p hsa-miR-1265 hsa-miR-3193 hsa-miR-2278 hsa-miR-1910-5p hsa-miR-138-2-3p hsa-miR-513c-5p hsa-miR-342-3p hsa-miR-891b hsa-miR-301a-3p hsa-miR-665 hsa-miR-218-1-3p hsa-miR-600 hsa-miR-202-3p hsa-miR-219a-1-3p hsa-miR-3166 hsa-miR-30c-1-3p hsa-miR-4310 hsa-miR-3190-5p hsa-miR-3117-3p hsa-miR-4257
hsa-miR-15b-3p hsa-miR-4317 hsa-miR-608 hsa-miR-493-3p hsa-miR-4266 hsa-miR-541-3p hsa-miR-23a-3p hsa-miR-21-3p hsa-miR-4282 hsa-miR-378a-3p

microRNA set: GNL3L
